AMP Biosynthetic Process (GO:0006167)
Homo sapiens, Enrichr library GO Biological Process 2026

Set type: genes annotated to a Gene Ontology biological process
Resource: http://www.geneontology.org/

Genes (9):
- ADSL (adenylosuccinate lyase)
- ADSS1 (adenylosuccinate synthase 1)
- ADSS2 (adenylosuccinate synthase 2)
- APRT (adenine phosphoribosyltransferase)
- ATIC (5-aminoimidazole-4-carboxamide ribonucleotide formyltransferase/IMP cyclohydrolase)
- GART (phosphoribosylglycinamide formyltransferase, phosphoribosylglycinamide synthetase, phosphoribosylaminoimidazole synthetase)
- NUDT2 (nudix hydrolase 2)
- PAICS (phosphoribosylaminoimidazole carboxylase and phosphoribosylaminoimidazolesuccinocarboxamide synthase)
- PFAS (phosphoribosylformylglycinamidine synthase)
